# endosome

Organism: Candidozyma auris
Source: Gene Ontology annotations
Aspect: cellular component
Evidence codes: IEA electronic annotation

A vacuole to which materials ingested by endocytosis are delivered.

Genes annotated directly: located in, IEA (6):
- B9J08_005282
- B9J08_002371
- B9J08_001790
- B9J08_002401
- B9J08_002206
- B9J08_003093

Further genes annotated to more specific terms (5):
B9J08_003344, B9J08_000023, B9J08_002865, B9J08_000602, B9J08_003473

Identifier: GO:0005768
Parent terms: is a cytoplasmic vesicle; part of endomembrane system
Child terms with annotated genes: late endosome (4); endosome membrane (2)
